# tRNA (guanine(46)-N7)-methyltransferase activity

Organism: Canis lupus familiaris
Source: Gene Ontology annotations
Aspect: molecular function
Evidence codes: IBA biological aspect of ancestor; IEA electronic annotation

Catalysis of the reaction: guanosine46 in tRNA + S-adenosyl-L-methionine = N7-methylguanosine46 in tRNA + S-adenosyl-L-homocysteine.

Genes annotated directly (1):
- METTL1 (methyltransferase 1, tRNA methylguanosine): enables, IEA; IBA

Identifier: GO:0008176
Synonyms: tRNA (guanine(46)-N7-)-methyltransferase activity; tRNA (guanosine(46)-N(7))-methyltransferase activity; tRNA (guanosine(46)-N7)-methyltransferase activity; tRNA (guanosine(46)-N7-)-methyltransferase activity
Parent terms: is a tRNA (guanine) methyltransferase activity
